Organism: Homo sapiens
Source: miEAA, miRBase Seed family mature

microRNAs (1):
hsa-miR-3141

microRNA set: AGGGCGG
